Compound: cyclothiazide
Species: Homo sapiens
Database: DSigDB
Evidence: text mining of abstracts

Genes named with it (1):
- GRM2 (glutamate metabotropic receptor 2): PMID 24900368, 21464198, 21895609, 23468421, 20739600, 21820454
